Transcription factor: AHDC1 (AT-hook DNA binding motif containing 1)
Species: Homo sapiens
Database: ChEA3 tissue library, brain
Content: genes co-expressed with the factor in samples of this tissue

Co-expressed genes (300):
ATN1, PRR12, PRRC2A, CIC, SBF1, SCAF1, FASN, NLGN2, CACNG7, ADGRL1, ATXN2L, PRR36, SRRM2, SNRNP70, LAMA5, APC2, DAB2IP, LRRC4B, SREBF2, MTSS2, BTBD2, POLR2A, TNRC18, FBRS, NRXN2,
CIRBP, TMEM259, MEGF8, GNB1, PKD1P1, CDC42BPG, SKI, KHSRP, B4GALNT4, TTYH3, ACAP3, PACS1, PRKCSH, GNAS, LMTK3, BAG6, PLXNB2, MIB2, NCOR2, INTS1, TMEM132A, ARHGEF17, ZMIZ2, FZR1, LENG8,
SYNGAP1, PRRT2, CXXC5, EPN1, MTCL2, ATP6V0C, PIP5K1C, EEF2, NPDC1, DMPK, OBSL1, ZNF358, ZNF865, PITPNM1, AP2A1, MAZ, GSK3A, SF3A2, GNB2, CAMSAP3, WNK2, CEP170B, GRK2, MGRN1, NISCH,
CADM4, PKD1, ANAPC2, KLC2, CTIF, ARHGAP33, CRTC1, RP11-958N24.1, NYAP1, PPDPF, UPF1, ULK1, MAPK8IP3, PRKACA, RAB11B, SLC9A3, MXD4, SF1, AGRN, ZC3H7B, SSBP3, ARHGDIA, CELF3, TNXB, RAI1,
PLD3, GDI1, BCL9L, BCAR1, LLGL1, ANO8, GRINA, DYNLL2, PTPRF, STMN3, TLE5, AJM1, GIGYF1, SIN3B, DUSP8, SAMD14, BRSK2, SEMA6C, CARM1, CMIP, SCRT1, MAP2K2, IGLON5, STRN4, CAPN1,
ZIC1, KCNC3, OBSCN, FKBP8, RAPGEF1, L1CAM, PALM, KCNQ2, SLC22A17, U2AF2, RIPOR1, FBXL19, RALGDS, FSCN1, SPEG, DGCR2, GPSM1, MLLT1, BAHCC1, NUCB1, AP3D1, SDC3, TLR9, SH3GLB2, USF2,
RAB11FIP3, PRAG1, HNRNPUL2, IRF2BP1, NUMA1, GRIK5, AGAP3, RP11-5A19.5, MINK1, LRP1, WDTC1, PLEKHG5, JUND, ERF, PER1, BRSK1, CDK16, CASKIN1, LINGO1, AP2A2, CLSTN3, ABCA7, TMEM94, HDAC10, ARFGAP1,
EVL, SLC25A22, TAOK2, ARHGAP23, CNIH2, IDUA, TNPO2, CD81, H1-10, KIF1A, SRC, PTPN23, KDM6B, CLIP2, KMT2D, OLFM2, SEZ6L2, RNF187, LMF2, NBEAL2, TESK1, MCF2L, GIT1, SLC7A5, PPFIA3,
CELSR2, BASP1, DLG4, TUBGCP6, DVL1, MLLT6, MBOAT7, MDGA1, TSC2, DNAJB2, CELSR3, PLEKHM2, ABHD17A, MT-ND5, NFIX, ADGRB2, SLC8A2, CTXN1, RUSF1, RHOB, GAL3ST2, USP20, HID1, PBX2, RP11-1212A22.1,
MAST1, UTS2R, CHERP, PDZD4, EPS8L2, HDAC5, PPP1R9B, SRCIN1, PPP2R5B, MAPK8IP2, KDM5C, SHANK1, TMEM240, GNAI2, PKN1, PPP1R12C, NLRP1, PRRT4, NDOR1, GGT7, CSNK1D, AKAP8L, KIFC2, TBKBP1, NACC1,
DNAJC5, AKT1, EEF1A2, PRRC2B, ATP6AP1, GDF1, PPP6R1, UBALD1, NDST1, CDH24, MEF2D, CLPTM1, TNK2, LOC440461, IQSEC3, CLIP3, KNDC1, NFE2L1, SEMA6B, TRIM28, SPOCK2, RHOT2, PSAP, GNL1, EVI5L,
PNPLA6, PHF1, ASPNAT, COL18A1, CLCN7, CLSTN1, NSMF, ZNF385A, GNA11, ZMIZ1, UBA1, GNAO1, APBB1, BEGAIN, TSSK5P, MKNK2, CNOT12, BSG, MAPRE3, ATP13A2, ATXN7L3, SPPL2B, MYH14, TMEM151B, TMEM63C
